# t61-colon_male_2w

Organism: Rattus norvegicus (genes given as human orthologs)
Source: Harmonizome dataset MoTrPAC Rat Endurance Exercise Training
Set type: tissue sample
Association: gene-tissue sample association by differential expression of gene across tissue samples
Measurement: gene expression by RNA-seq

rat tissue sample identified by [tissue]_[sex]_[age in weeks] (Molecular Transducers of Physical Activity Consortium)

High expression (320):
RPL39L, SH3GL3, DMRT2, WT1, HOXD4, ELAVL2, GPR156, GRID1, RNF182, LRP2, GUCY1A2, TMEM202, OLR1, PPP4R4, CCDC112, NIBAN3, DNAH6, HRH2, RHOH, GPR18, CD8B, WNK3, GIMAP6, ARHGDIB, KRT2,
TRPC3, PRRX1, UIMC1, ARMC3, MMP8, S1PR1, TESC, SH2D3C, LRCH4, SLC44A2, DENND4B, MRGPRX3, MED12L, LAS1L, CNR2, PDS5B, ADAM11, ZSCAN12, GCA, PNISR, SAMHD1, ABCA5, IKZF3, RBFOX3, NAALAD2,
REV1, SSBP2, NRROS, CEP97, RSPO1, LY9, RIPOR2, APBB3, RASAL1, SELL, ST3GAL6, KLHDC1, IFI44, PIKFYVE, GAL3ST3, CARMIL2, ELFN1, SPATA33, RPAP3, NKAP, VAV2, RFC1, OGT, XAF1, MAP3K8,
CALCOCO1, GIMAP7, JAKMIP3, CHD3, EPC2, INTS13, CLU, CD22, LYSMD2, SIT1, RASGRP2, LEF1, CD37, CLEC4E, RASAL3, AKAP8L, GLE1, SUGP2, KLHL7, ING3, LMTK3, EVL, ATP6V1E2, CCDC85A, SLC25A26,
ELP6, IL16, MACF1, SATB1, GGA2, FBXO22, WAS, CABP7, TMEM71, HECA, PHIP, GRAP, PRDM2, CCDC62, ZNF318, AASDH, EFNB3, PRXL2C, DHRSX, LRRC27, SCTR, MTURN, JAK3, PLPPR4, GTF2IRD2,
CYB561A3, MAP4K2, CREBRF, EPC1, SCNN1B, MEAF6, PCED1B, ELK3, LANCL1, FMNL1, SPOP, CAMTA1, LRRK2, ARHGAP45, TWF2, SMARCB1, LRSAM1, SNX29, RSAD2, SETDB1, BOD1L1, SNN, NLRC5, DRC4, TMIE,
ZC3H12B, HVCN1, PIGV, TERT, GPR68, BCL7B, TRAFD1, SNAP91, SIGLEC10, TOR1AIP1, TSEN15, CNOT8, EHD3, ACIN1, ZMYND11, LIMD2, USP18, PTPRCAP, MBLAC2, GIMAP4, TMC8, HIKESHI, CCM2L, PIP5K1C, LAG3,
PARP8, NCKAP5L, PSME3, CD72, SLC4A11, DGKI, FLVCR2, ORC5, POU2F2, EIF5A2, UBE2Q2, RASGRP3, ANO8, IRAG2, SESN3, SYNE4, EID1, PRDM10, CCDC50, PRKCQ, SYT11, CHD6, CCR7, SLX4, ST6GAL1,
RESF1, PCF11, PPP1R12A, PHAF1, GREB1L, PNN, TCP11L2, CCL19, JADE1, PHC1, FCRLA, LPAR4, RGS7, DLX1, CBLN2, ARHGAP25, CRTC3, GATA3, MX2, GABBR2, SRP14, GDAP1, PNOC, GIMAP5, ARGLU1,
KMT5B, FMNL3, WIF1, DGKB, STX16, CLIC3, DMXL1, SRFBP1, CCDC158, IRAK3, RUFY1, SPATA46, SHC3, KRR1, RGS19, TRAF3IP3, HPCAL4, TRIP4, SIPA1, PRSS53, NAP1L1, ZWINT, PRKD3, ANXA3, PIK3CD,
CCT8L2, SERPINB9, SLC16A4, ZNF296, HPS3, LPXN, TSPOAP1, ZNF740, PTPRC, KCTD18, FTO, PAICS, BAZ2B, SLIT2, NOP53, P2RY10, PFDN5, RASSF5, CFAP99, POT1, CAMK2A, DUS3L, RAB9B, EIF3M, TREML2,
LMBR1L, MBD1, PTPN7, DUS2, RPP40, NBN, CCDC88B, MED12, ALAS2, TCTN1, RNASEH2B, MEF2C, ZKSCAN8, RPL23A, LUC7L3, LSG1, PIK3CA, KLHL12, METTL22, ZRANB2, NUP214, LAT2, KIZ, SASH3, GABRB3,
ERCC5, NR2F1, PDE7A, KIAA1549, TMEM68, APBB1IP, B4GALNT1, CCDC88A, TTC14, SRCIN1, CAMK4, SUMF1, KDM4A, GPSM3, STK38, ZSCAN26, ARHGEF1, MAGEC2, FAM193B, ZCCHC7

Low expression (105):
- ACTN4 (actinin alpha 4)
- ATF3 (activating transcription factor 3)
- EYA4 (EYA transcriptional coactivator and phosphatase 4)
- FAM20B (FAM20B glycosaminoglycan xylosylkinase)
- SPACA6 (sperm acrosome associated 6)
- UBAP2 (ubiquitin associated protein 2)
- MPI (mannose phosphate isomerase)
- SPATA1 (spermatogenesis associated 1)
- CTTN (cortactin)
- H2AX (H2A.X variant histone)
- TGOLN2 (trans-golgi network protein 2)
- LRTOMT (leucine rich transmembrane and O-methyltransferase domain containing)
- ZDHHC5 (zDHHC palmitoyltransferase 5)
- SLC4A2 (solute carrier family 4 member 2)
- GATAD2A (GATA zinc finger domain containing 2A)
- FBXO16 (F-box protein 16)
- ACTG1 (actin gamma 1)
- SLC22A4 (solute carrier family 22 member 4)
- HDAC1 (histone deacetylase 1)
- C2CD4C (C2 calcium dependent domain containing 4C)
- CCDC25 (coiled-coil domain containing 25)
- RTN3 (reticulon 3)
- RPN2 (ribophorin II)
- NSUN7 (NOP2/Sun RNA methyltransferase family member 7)
- MCRIP2 (MAPK regulated corepressor interacting protein 2)
- SLC35E1 (solute carrier family 35 member E1)
- TK1 (thymidine kinase 1)
- GARS1 (glycyl-tRNA synthetase 1)
- BECN1 (beclin 1)
- VWCE (von Willebrand factor C and EGF domains)
- GRHL1 (grainyhead like transcription factor 1)
- DMBT1 (deleted in malignant brain tumors 1)
- DUSP6 (dual specificity phosphatase 6)
- AKT1 (AKT serine/threonine kinase 1)
- FAM120A (family with sequence similarity 120 member A)
- ID1 (inhibitor of DNA binding 1)
- PIWIL2 (piwi like RNA-mediated gene silencing 2)
- NEMP1 (nuclear envelope integral membrane protein 1)
- PLEKHB2 (pleckstrin homology domain containing B2)
- TRIM26 (tripartite motif containing 26)
- RRM1 (ribonucleotide reductase catalytic subunit M1)
- CNNM4 (cyclin and CBS domain divalent metal cation transport mediator 4)
- F2R (coagulation factor II thrombin receptor)
- GCAT (glycine C-acetyltransferase)
- PFDN1 (prefoldin subunit 1)
- KPNA6 (karyopherin subunit alpha 6)
- COA3 (cytochrome c oxidase assembly factor 3)
- MAP3K7CL (MAP3K7 C-terminal like)
- EIF6 (eukaryotic translation initiation factor 6)
- NUP133 (nucleoporin 133)
- EIF4H (eukaryotic translation initiation factor 4H)
- HBEGF (heparin binding EGF like growth factor)
- DPYSL4 (dihydropyrimidinase like 4)
- REM2 (RRAD and GEM like GTPase 2)
- CAPZB (capping actin protein of muscle Z-line subunit beta)
- MED22 (mediator complex subunit 22)
- TM7SF3 (transmembrane 7 superfamily member 3)
- FOSB (FosB proto-oncogene, AP-1 transcription factor subunit)
- LYPLA2 (lysophospholipase 2)
- BCORL1 (BCL6 corepressor like 1)
- ASIC2 (acid sensing ion channel subunit 2)
- MEGF9 (multiple EGF like domains 9)
- ST3GAL1 (ST3 beta-galactoside alpha-2,3-sialyltransferase 1)
- TBL2 (transducin beta like 2)
- FAM185A (family with sequence similarity 185 member A)
- PPM1G (protein phosphatase, Mg2+/Mn2+ dependent 1G)
- MED19 (mediator complex subunit 19)
- LEMD3 (LEM domain containing 3)
- MGAT4A (alpha-1,3-mannosyl-glycoprotein 4-beta-N-acetylglucosaminyltransferase A)
- SPSB4 (splA/ryanodine receptor domain and SOCS box containing 4)
- BEST1 (bestrophin 1)
- CANT1 (calcium activated nucleotidase 1)
- ATAD3A (ATPase family AAA domain containing 3A)
- SELENOI (selenoprotein I)
- STK25 (serine/threonine kinase 25)
- TTC21A (tetratricopeptide repeat domain 21A)
- GSTP1 (glutathione S-transferase pi 1)
- TM9SF4 (transmembrane 9 superfamily member 4)
- GFPT1 (glutamine--fructose-6-phosphate transaminase 1)
- MPP3 (MAGUK p55 scaffold protein 3)
- NAGA (alpha-N-acetylgalactosaminidase)
- AGPAT1 (1-acylglycerol-3-phosphate O-acyltransferase 1)
- DCST2 (DC-STAMP domain containing 2)
- PLCD3 (phospholipase C delta 3)
- PSMA5 (proteasome 20S subunit alpha 5)
- HK2 (hexokinase 2)
- TRAK1 (trafficking kinesin protein 1)
- TRAPPC5 (trafficking protein particle complex subunit 5)
- SIX4 (SIX homeobox 4)
- APH1A (aph-1A gamma-secretase subunit)
- KDM5B (lysine demethylase 5B)
- DIAPH1 (diaphanous related formin 1)
- PARS2 (prolyl-tRNA synthetase 2, mitochondrial)
- TMEM223 (transmembrane protein 223)
- PCIF1 (phosphorylated CTD interacting factor 1)
- PTPRB (protein tyrosine phosphatase receptor type B)
- IGF2BP2 (insulin like growth factor 2 mRNA binding protein 2)
- SLBP (stem-loop histone mRNA binding protein)
- YIPF1 (Yip1 domain family member 1)
- MAEA (macrophage erythroblast attacher, E3 ubiquitin ligase)
- HSPA14 (heat shock protein family A (Hsp70) member 14)
- EIF5A (eukaryotic translation initiation factor 5A)
- CPD (carboxypeptidase D)
- BPNT1 (3'(2'), 5'-bisphosphate nucleotidase 1)
- ETF1 (eukaryotic translation termination factor 1)
